Set: PMC6314136 F6
Species: Homo sapiens
Database: Enrichr library PFOCR Pathways 2023
Study: PMC6314136
Set type: genes read from a pathway figure of a published paper
Resource: https://pfocr.wikipathways.org/

Genes (25):
- ORC2 (origin recognition complex subunit 2)
- ORC3 (origin recognition complex subunit 3)
- FAS (Fas cell surface death receptor)
- E2F3 (E2F transcription factor 3)
- YWHAH (tyrosine 3-monooxygenase/tryptophan 5-monooxygenase activation protein eta)
- YWHAE (tyrosine 3-monooxygenase/tryptophan 5-monooxygenase activation protein epsilon)
- SMAD4 (SMAD family member 4)
- TGFB3 (transforming growth factor beta 3)
- BUB3 (BUB3 mitotic checkpoint protein)
- CASP3 (caspase 3)
- TGFB2 (transforming growth factor beta 2)
- STAG2 (STAG2 cohesin complex component)
- RAD21 (RAD21 cohesin complex component)
- RBX1-PS
- CCND2 (cyclin D2)
- RBX1 (ring-box 1)
- DBF4 (DBF4-CDC7 kinase regulatory subunit)
- STAG1 (STAG1 cohesin complex component)
- CCND3 (cyclin D3)
- CDK2 (cyclin dependent kinase 2)
- YWHAB (tyrosine 3-monooxygenase/tryptophan 5-monooxygenase activation protein beta)
- ORC4 (origin recognition complex subunit 4)
- BID (BH3 interacting domain death agonist)
- GSK3B (glycogen synthase kinase 3 beta)
- SKP2 (S-phase kinase associated protein 2)
